Organism: Rattus norvegicus
Source: Rat Genome Database disease ontology annotations
Evidence codes: ISS sequence or structural similarity

Genes annotated directly (1):
- Mto1 (mitochondrial tRNA translation optimization 1): ISS from MouseDO

Further genes annotated to more specific terms (60):
Aars2, Aifm1, Atp5f1a, C1qbp, C9h2orf69, Cars2, Crls1, Ears2, Elac2, Fars2, Fastkd2, Gatb, Gatc, Gfm1, Gfm2, Gtpbp3, Lyrm4, Mars2, Micos13, Mief2, Mipep, Mrpl12, Mrpl3, Mrpl39, Mrpl44,
Mrpl49, Mrps14, Mrps16, Mrps2, Mrps22, Mrps23, Mrps25, Mrps28, Mrps34, Mrps7, Mtfmt, Mtrfr, Nars2, Nfs1, Nsun3, Pnpt1, Polrmt, Prorp, Ptcd3, Qrsl1, Rmnd1, Sfxn4, Slc25a26, Tamm41, Tars2,
Tefm, Timm22, Trit1, Trmt10c, Trmt5, Tsfm, Tufm, Txn2, Vars2, Zmym2

Disease: combined oxidative phosphorylation deficiency
A mitochondrial metabolism disease that is characterized by growth retardation, microcephaly, hypertonia, encephalopathy, cardiomyopathy and liver dysfunction.
Identifier: DOID:0060286
Parent terms: is a mitochondrial metabolism disease
Child terms with annotated genes: combined oxidative phosphorylation deficiency 58 (1); combined oxidative phosphorylation deficiency 59 (1); combined oxidative phosphorylation deficiency 60 (1); combined oxidative phosphorylation deficiency 44 (1); combined oxidative phosphorylation deficiency 52 (1); combined oxidative phosphorylation deficiency 53 (1); combined oxidative phosphorylation deficiency 54 (1); combined oxidative phosphorylation deficiency 55 (1); combined oxidative phosphorylation deficiency 56 (1); combined oxidative phosphorylation deficiency 57 (1); combined oxidative phosphorylation deficiency 35 (1); combined oxidative phosphorylation deficiency 21 (1); combined oxidative phosphorylation deficiency 38 (1); combined oxidative phosphorylation deficiency 13 (1); combined oxidative phosphorylation deficiency 25 (1); combined oxidative phosphorylation deficiency 16 (1); combined oxidative phosphorylation deficiency 28 (1); combined oxidative phosphorylation deficiency 30 (1); combined oxidative phosphorylation deficiency 9 (1); combined oxidative phosphorylation deficiency 5 (1); combined oxidative phosphorylation deficiency 1 (6); combined oxidative phosphorylation deficiency 39 (1); combined oxidative phosphorylation deficiency 19 (1); combined oxidative phosphorylation deficiency 14 (1); combined oxidative phosphorylation deficiency 20 (1); combined oxidative phosphorylation deficiency 8 (1); combined oxidative phosphorylation deficiency 10 (1); combined oxidative phosphorylation deficiency 11 (1); combined oxidative phosphorylation deficiency 36 (1); combined oxidative phosphorylation deficiency 2 (1); combined oxidative phosphorylation deficiency 18 (1); combined oxidative phosphorylation deficiency 24 (1); combined oxidative phosphorylation deficiency 3 (1); combined oxidative phosphorylation deficiency 7 (1); combined oxidative phosphorylation deficiency 31 (1); combined oxidative phosphorylation deficiency 27 (1); combined oxidative phosphorylation deficiency 26 (1); combined oxidative phosphorylation deficiency 15 (1); combined oxidative phosphorylation deficiency 32 (1); combined oxidative phosphorylation deficiency 12 (1); combined oxidative phosphorylation deficiency 4 (1); combined oxidative phosphorylation deficiency 33 (1); combined oxidative phosphorylation deficiency 17 (1); combined oxidative phosphorylation deficiency 34 (1); combined oxidative phosphorylation deficiency 22 (1); combined oxidative phosphorylation deficiency 37 (1); combined oxidative phosphorylation deficiency 23 (1); combined oxidative phosphorylation deficiency 29 (1); combined oxidative phosphorylation deficiency 6 (1); combined oxidative phosphorylation deficiency 49 (1); combined oxidative phosphorylation deficiency 50 (1); combined oxidative phosphorylation deficiency 48 (1); combined oxidative phosphorylation deficiency 45 (1); combined oxidative phosphorylation deficiency 47 (1); combined oxidative phosphorylation deficiency 46 (1); combined oxidative phosphorylation deficiency 43 (1); combined oxidative phosphorylation deficiency 40 (2); combined oxidative phosphorylation deficiency 42 (1); combined oxidative phosphorylation deficiency 41 (1); combined oxidative phosphorylation deficiency 51 (1)
